GO term: protein polyubiquitination
Species: Schizosaccharomyces pombe
Database: Gene Ontology annotations
Description: Addition of multiple ubiquitin groups to a protein, forming a ubiquitin chain.
Identifier: GO:0000209
Synonyms: protein polyubiquitinylation; protein polyubiquitylation
Parent terms: is a protein ubiquitination
Child terms with annotated genes: protein K63-linked ubiquitination (3); protein K11-linked ubiquitination (4)
Aspect: biological process
Evidence codes: IBA biological aspect of ancestor; IEA electronic annotation; ISS sequence or structural similarity

Genes annotated directly (5):
- cps3 (zinc finger protein Cps3): involved in, IEA
- hul5 (ubiquitin-protein ligase E3): involved in, IEA; IBA
- mug30 (ubiquitin-protein ligase E3): involved in, IEA
- SPOM_SPCC1739.01 (zf-CCCH type zinc finger protein): involved in, IEA
- ubc4 (ubiquitin-conjugating enzyme Ubc4): involved in, ISS; IBA

Genes annotated directly: involved in, IBA (14):
- ubc14 (ubiquitin conjugating enzyme Ubc14)
- ubc6 (ubiquitin conjugating enzyme Ubc6)
- ckn1 (DNA repair ERCC8 family protein ckn1)
- ubc15 (ubiquitin-conjugating enzyme Ubc15)
- ubc7 (ubiquitin-conjugating enzyme Ubc7)
- ubc1 (ubiquitin conjugating enzyme Ubc1)
- SPOM_SPAC12B10.01C (ubiquitin-protein ligase E3)
- rhp6 (ubiquitin-conjugating enzyme E2 2)
- SPOM_SPBC32F12.07C (MARCH family ubiquitin-protein ligase E3)
- irc20 (ATP-dependent DNA helicase)
- ubc11 (ubiquitin-conjugating enzyme E2-C Ubc11)
- ubc16 (ubiquitin conjugating enzyme Ubc16)
- ipa1 (mRNA processing protein)
- ubc8 (ubiquitin conjugating enzyme Ubc8)

Further genes annotated to more specific terms (7):
ubc13, apc2, apc5, cut4, mms2, cut20, prp19
